peptidase activator activity involved in apoptotic process
Gallus gallus, Gene Ontology annotations

Binds to and increases the activity of a peptidase that is involved in the apoptotic process.

Identifier: GO:0016505
Parent terms: is a peptidase activator activity
Child terms with annotated genes: cysteine-type endopeptidase activator activity involved in apoptotic process (5)
Aspect: molecular function
Evidence codes: IEA electronic annotation

Genes annotated directly (2):
- CTSC (cathepsin C): enables, IEA
- CTSH (cathepsin H): enables, IEA

Further genes annotated to more specific terms (4):
ATP2A3, NKX3-1, APAF1, CASP8
